GO term: lipoyl(octanoyl) transferase activity
Species: Sus scrofa
Database: Gene Ontology annotations
Description: Catalysis of the reaction: L-lysyl-[protein] + octanoyl-[ACP] = H+ + holo-[ACP] + N6-octanoyl-L-lysyl-[protein].
Identifier: GO:0033819
Synonyms: lipoate/octanoate transferase activity; lipoyl (octanoyl)-acyl carrier protein:protein transferase activity; lipoyl (octanoyl)-acyl-carrier-protein-protein N-lipoyltransferase activity; octanoyl-acyl carrier protein-protein N-octanoyltransferase activity; octanoyl-acyl-carrier-protein-protein N-octanoyltransferase activity; octanoyl-acyl-carrier-protein:protein N-octanoyltransferase activity
Parent terms: is a acyltransferase activity, transferring groups other than amino-acyl groups; is a catalytic activity, acting on a protein
Aspect: molecular function
Evidence codes: IBA biological aspect of ancestor; IEA electronic annotation

Genes annotated directly (1):
- LIPT2 (lipoyl(octanoyl) transferase 2): enables, IEA; IBA
